structural constituent of cytoskeleton
Homo sapiens, Harmonizome dataset GO Molecular Function Annotations 2015

The action of a molecule that contributes to the structural integrity of a cytoskeletal structure. (Gene Ontology, GO_0005200)

Link: http://amigo.geneontology.org/amigo/term/GO:0005200
Set type: molecular function

Genes (94):
- KRT20 (keratin 20)
- BFSP2 (beaded filament structural protein 2)
- KRT15 (keratin 15)
- NEFM (neurofilament medium chain)
- KRT16 (keratin 16)
- TNNT2 (troponin T2, cardiac type)
- ARPC2 (actin related protein 2/3 complex subunit 2)
- TUBB2A (tubulin beta 2A class IIa)
- SORBS2 (sorbin and SH3 domain containing 2)
- CD2AP (CD2 associated protein)
- KRT6B (keratin 6B)
- LORICRIN (loricrin cornified envelope precursor protein)
- TUBB1 (tubulin beta 1 class VI)
- TUBB4A (tubulin beta 4A class IVa)
- KRT31 (keratin 31)
- KRT2 (keratin 2)
- TUBB3 (tubulin beta 3 class III)
- CCDC6 (coiled-coil domain containing 6)
- DES (desmin)
- DMD (dystrophin)
- MSN (moesin)
- BICD1 (BICD cargo adaptor 1)
- TUBB8 (tubulin beta 8 class VIII)
- NEFH (neurofilament heavy chain)
- TUBB2B (tubulin beta 2B class IIb)
- ADD3 (adducin 3)
- TUBB4B (tubulin beta 4B class IVb)
- EPB41 (erythrocyte membrane protein band 4.1)
- TPM1 (tropomyosin 1)
- EPB41L4B (erythrocyte membrane protein band 4.1 like 4B)
- ARPC1B (actin related protein 2/3 complex subunit 1B)
- CTNNA2 (catenin alpha 2)
- PLS1 (plastin 1)
- ARPC3 (actin related protein 2/3 complex subunit 3)
- TLN1 (talin 1)
- TUBA1C (tubulin alpha 1c)
- SPTBN1 (spectrin beta, non-erythrocytic 1)
- ANK3 (ankyrin 3)
- ACTL7B (actin like 7B)
- BFSP1 (beaded filament structural protein 1)
- TUBAL3 (tubulin alpha like 3)
- TUBA3E (tubulin alpha 3e)
- TUBGCP3 (tubulin gamma complex component 3)
- ACTL7A (actin like 7A)
- EPB42 (erythrocyte membrane protein band 4.2)
- TUBB (tubulin beta class I)
- PPL (periplakin)
- TUBA4A (tubulin alpha 4a)
- ARPC5 (actin related protein 2/3 complex subunit 5)
- SPTA1 (spectrin alpha, erythrocytic 1)
- DSP (desmoplakin)
- KRT9 (keratin 9)
- ERBIN (erbb2 interacting protein)
- EPB41L3 (erythrocyte membrane protein band 4.1 like 3)
- CYLC1 (cylicin 1)
- ACTR3 (actin related protein 3)
- SORBS3 (sorbin and SH3 domain containing 3)
- INA (internexin neuronal intermediate filament protein alpha)
- SPTBN2 (spectrin beta, non-erythrocytic 2)
- TUBG1 (tubulin gamma 1)
- TUBGCP4 (tubulin gamma complex component 4)
- ACTL6B (actin like 6B)
- ACTG1 (actin gamma 1)
- TLN2 (talin 2)
- MAPT (microtubule associated protein tau)
- TUBB6 (tubulin beta 6 class V)
- TUBA1A (tubulin alpha 1a)
- ANK2 (ankyrin 2)
- GFAP (glial fibrillary acidic protein)
- KRT5 (keratin 5)
- ACTR2 (actin related protein 2)
- CYLC2 (cylicin 2)
- SPTB (spectrin beta, erythrocytic)
- YEATS4 (YEATS domain containing 4)
- TUBA1B (tubulin alpha 1b)
- HIP1 (huntingtin interacting protein 1)
- SPTAN1 (spectrin alpha, non-erythrocytic 1)
- ACTA1 (actin alpha 1, skeletal muscle)
- KRT84 (keratin 84)
- ANK1 (ankyrin 1)
- NDC80 (NDC80 kinetochore complex component)
- VIM (vimentin)
- KRT19 (keratin 19)
- TUBE1 (tubulin epsilon 1)
- SYNM (synemin)
- SPTBN4 (spectrin beta, non-erythrocytic 4)
- TUBD1 (tubulin delta 1)
- ACTB (actin beta)
- AGRN (agrin)
- KRT6A (keratin 6A)
- VILL (villin like)
- KRT14 (keratin 14)
- KRT17 (keratin 17)
- NEFL (neurofilament light chain)
